Hodgkin's lymphoma, nodular sclerosis
Homo sapiens, Enrichr library Jensen DISEASES

Set type: genes associated with a disease
Resource: http://diseases.jensenlab.org/

Genes (22):
- CABP2 (calcium binding protein 2)
- CDH23 (cadherin related 23)
- COCH (cochlin)
- COL11A2 (collagen type XI alpha 2 chain)
- GIPC3 (GIPC PDZ domain containing family member 3)
- GJB3 (gap junction protein beta 3)
- ILDR1 (immunoglobulin like domain containing receptor 1)
- LHFPL5 (LHFPL tetraspan subfamily member 5)
- LOXHD1 (lipoxygenase homology PLAT domains 1)
- LRTOMT (leucine rich transmembrane and O-methyltransferase domain containing)
- MT-RNR1 (mitochondrially encoded 12S RNA)
- MT-TS1 (mitochondrially encoded tRNA serine 1 (UCN))
- MYH14 (myosin heavy chain 14)
- MYO15A (myosin XVA)
- MYO3A (myosin IIIA)
- OTOA (otoancorin)
- PJVK (pejvakin)
- SLC26A4 (solute carrier family 26 member 4)
- STRC (stereocilin)
- TMC1 (transmembrane channel like 1)
- TMIE (transmembrane inner ear)
- WHRN (whirlin)
